# GO0055117 regulation of cardiac muscle contraction

Organism: Mus musculus
Source: miEAA, miRWalk GO mature

microRNAs (10):
- mmu-miR-15a-5p
- mmu-miR-541-5p
- mmu-miR-34b-5p
- mmu-miR-122-5p
- mmu-miR-223-3p
- mmu-miR-324-3p
- mmu-miR-9-5p
- mmu-miR-26a-5p
- mmu-miR-425-5p
- mmu-miR-149-5p
